# negative regulation of bone remodeling

Organism: Rattus norvegicus
Source: Gene Ontology annotations
Aspect: biological process
Evidence codes: ISO sequence orthology

Any process that stops, prevents, or reduces the frequency, rate or extent of bone remodeling.

Genes annotated directly (2):
- Grem1 (gremlin 1, DAN family BMP antagonist): involved in, ISO
- Sfrp1 (secreted frizzled-related protein 1): involved in, ISO

Further genes annotated to more specific terms (21):
- Iapp (islet amyloid polypeptide)
- Il6 (interleukin 6)
- Tmem119 (transmembrane protein 119)
- Kiss1r (KISS1 receptor)
- Calca (calcitonin-related polypeptide alpha)
- Csk (C-terminal Src kinase)
- Fshr (follicle stimulating hormone receptor)
- Tnfrsf11b (TNF receptor superfamily member 11B)
- Dusp18 (dual specificity phosphatase 18)
- Gpr137b (G protein-coupled receptor 137B)
- Cyp19a1 (cytochrome P450, family 19, subfamily a, polypeptide 1)
- Vegfa (vascular endothelial growth factor A)
- Inpp5d (inositol polyphosphate-5-phosphatase D)
- Cd38 (CD38 molecule)
- Ubash3b (ubiquitin associated and SH3 domain containing, B)
- P2rx7 (purinergic receptor P2X 7)
- Cldn18 (claudin 18)
- Cartpt (CART prepropeptide)
- Kiss1 (KiSS-1 metastasis-suppressor)
- Ceacam1 (CEA cell adhesion molecule 1)
- Hamp (hepcidin antimicrobial peptide)

Identifier: GO:0046851
Synonyms: down regulation of bone remodeling; down-regulation of bone remodeling; downregulation of bone remodeling; negative regulation of bone remodelling
Parent terms: is a negative regulation of tissue remodeling; is a regulation of bone remodeling
Regulates: negatively regulates bone remodeling
Child terms with annotated genes: negative regulation of bone resorption (21)
